# cell redox homeostasis

Organism: Candida tropicalis MYA-3404
Source: Gene Ontology annotations
Aspect: biological process
Evidence codes: IEA electronic annotation

Any process that maintains the redox environment of a cell or compartment within a cell.

Genes annotated directly: acts upstream of or within, IEA (21):
CTRG_00147, CTRG_01824, CTRG_01995, CTRG_02189, CTRG_02680, CTRG_03828, CTRG_04173, CTRG_04432, CTRG_05073, CTRG_06042, FDH3, GLR1, GRX1, GRX3, LPD1, OYE32, PDI1, TRR1, TRX1, TRX2, TTR1

Identifier: GO:0045454
Parent terms: is a cellular homeostasis
